hsa-miR-3136-5p
Homo sapiens, Harmonizome dataset TargetScan Predicted Nonconserved microRNA Targets

Link: http://www.targetscan.org/cgi-bin/targetscan/vert_70/targetscan.cgi?mirg=hsa-miR-3136-5p
Set type: microRNA
Association: target gene-microRNA associations predicted using nonconserved miRNA seed sequences
Measurement: association by computational motif search

Genes (343):
IFT43, C2CD4A, AMER2, OR4C11, PRXL2C, THSD7A, COL17A1, PM20D1, ALG10B, PTGDR, CRLF3, DNAH11, GCSAM, SERP1, FOXC1, CCPG1, WDR89, N4BP2, COA7, DNAJC10, FZD3, ZNF782, CALCR, CCDC34, DENND3,
NADSYN1, NR3C1, GLRA2, DDX46, HAUS6, LOC100129636, ZNF875, ZNF10, CD2BP2, HNRNPC, KDELR3, GYPA, ZKSCAN3, XPNPEP3, UCMA, CHUK, TSPAN8, ZNF705A, RNF20, ZNF705D, CCDC102B, ZNF460, NRCAM, BASP1, PHF20L1,
CD24, VWC2, OSGEPL1, AQP9, DIAPH2, RIC1, YARS1, SEPSECS, NKAIN3, UBE2J1, ZNF197, TIGD6, SCML2, DCAF16, AKR1C3, ZSCAN1, MARCHF4, TPH2, ZNF816, GOLGA2, LYZL4, TRPA1, NCAM1, WDFY2, NFX1,
CDCA4, PNPLA1, SHOC2, C10orf55, ANKRD6, ESF1, NUDT21, LARP1B, DKK2, KIAA0825, CMTM4, PHYKPL, NIBAN2, KLHL42, CLDND1, DRD5, NEDD9, FRAS1, ADAMTS5, RGS7, ABCB1, TENT2, ANKRD22, KLHL5, RYR3,
DNHD1, RNF138, ARHGEF39, ITPRID1, LRP6, NLN, BEND2, FBXO17, PRC1, SLK, RFPL4B, SLC38A1, SMIM43, PLEKHH2, ICOS, STXBP3, CBX3, CCDC85A, RBM7, DNM3, ARHGEF10, TSPAN31, ESYT3, AFAP1L1, SMIM8,
ZNF280D, ARMC1, LRP2BP, ZFY, DIP2B, MFAP3, ZNF397, NEBL, DBT, TLR4, DTNA, CDK17, CHST6, ADAR, SLC67A2, TCF4, POLR2J, PGM2L1, TSPAN15, ANKRD55, ZNF215, KLF6, AHR, LSS, PLA2G4A,
UCHL5, SULF2, IL1A, MORC1, IFT80, GKN2, GRPEL1, ZNF80, PLAGL1, RNF125, GSAP, LAMB4, MSR1, TNFAIP6, PCCA, ARSJ, RIPOR2, PRDM1, IPMK, PHF8, KLHL14, RANBP3L, CCDC77, BTN3A2, MUC17,
PIGW, CISD2, CECR2, DEFB129, SP4, ENO4, CNR1, GASK1B, ZBTB21, YTHDF1, SACM1L, FUS, PVRIG, BMP2K, MDGA2, TIPE3, CEP57, TERF2IP, RAVER2, ZCRB1, MMP1, H2BC18, LVRN, LSM6, SLC25A36,
ZNF69, BBS7, RNF215, FREM2, USP49, PDLIM3, KLHL7, TMEM69, PTPRE, TFPI, TMEM65, MTMR2, DYNAP, KCNQ5, CHP1, ZNF578, FAM47C, FBXL3, HOXB9, YAF2, RBP1, CD28, PGM3, ANKRD13C, PJA1,
FBXO21, CCDC122, DDX54, PROZ, SH3GL2, RBBP9, PTCHD1, MPDU1, DHRSX, CREB3L2, MMRN1, SOCS6, OCLN, SAYSD1, PSME3, SKA2, PAX6, KRT12, PTAFR, TGFA, ZNF701, HECTD2, ZBTB37, MOB1A, ZNF611,
FUT9, GLO1, EGFR, PCDH11X, FAM124A, TEX14, IDH3A, PIGH, CDK19, GAN, FAM171B, SLC16A4, FSTL5, GCA, PTPDC1, TENT5D, ENDOD1, ZNF415, SLC49A4, KHDRBS1, C9orf72, TNN, SLC4A5, EPHA5, AOC3,
PCDH11Y, FSTL4, LCP1, KRTAP4-8, FLT1, CCNK, ARHGEF12, ASCC3, COL4A6, TSPAN6, PM20D2, ABI1, CDH9, ZSCAN16, ADGRE2, RAB9B, AP3M2, PAK2, RNF168, SYN2, ANO8, MOSPD1, ZNF112, XKR4, TRIM37,
KRTAP4-11, GCNT4, KGD4, PBLD, NCOR1, CALN1, EGFL6, WFDC5, HMGCLL1, ADH5, PCDH10, NCK1, PGCKA1, PANX1, ANK2, FAU, TAFA5, ZNF28, NDUFB4, BTBD7, SPATA31C1, KPNA5, PRDM2, TMEM186, HPS3,
SETD7, DYNLT3, P4HA1, SYNM, ANKRD50, OR2L13, ATAD2B, LRRC10, FAM78A, AKR1D1, SLC25A40, SRI, CCDC180, DAB2, SSX4B, RIMS2, CTNNA1, SSX1
